Organism: Homo sapiens
Source: Enrichr library ARCHS4 TFs Coexp
Set type: genes whose expression correlates most with the named gene across public RNA-seq samples
Resource: http://amp.pharm.mssm.edu/archs4

Genes (299):
A2M, AARS1, ABL1, ACADVL, ACIN1, ACTN4, ADAM15, ADIPOR2, AGT, AHCY, AHSG, AKAP8L, AKT1, AKT1S1, AL589743.1, ALAD, ANKRD52, AP1S1, AP2B1, APH1A, APLP2, APP, ARF3, ARFGAP1, ARHGAP35,
ARHGDIA, ARHGEF16, ASXL1, ATF4, ATN1, ATP1A1, ATRN, ATXN2L, ATXN7L3, BAG6, BCAM, BCL2L1, BLTP2, BPIFB2, BRD2, BSG, BTBD2, CALR, CAMSAP3, CANT1, CAPN1, CAPNS1, CARM1, CCAR2, CCDC85C,
CDC42BPB, CDC42EP1, CDK16, CENPB, CEP170B, CERS2, CHERP, CHMP4B, CHTF8, CIZ1, CLPTM1, CLUH, CNOT12, CNOT3, CORO1B, CPSF1, CPSF7, CSNK1E, CTNNA1, CTNND1, CUL7, DAB2IP, DAG1, DAP, DCAF11,
DDX42, DHRS2, DHX38, DLST, DQX1, DUSP9, DVL1, DVL3, DYNLL2, EEF2, EIF2AK1, EIF3B, EIF3C, EIF4G1, EIF4H, EPHA2, EPS8L2, ERBB3, ERF, ERGIC1, ERRFI1, EXOC7, FAM168B, FASN, FBXL19,
FGFR4, FGFRL1, FKBP10, FKBP4, FLII, FLNB, FOXK2, FOXP4, FUBP3, FUS, GALNT2, GBF1, GCN1, GDF15, GIPC1, GNB1, GNB2, GPC3, GPR107, GPT2, GRINA, GTF3C1, H1-10, HDGF, HDLBP,
HNRNPL, HNRNPUL1, HNRNPUL2, HNRNPUL2-BSCL2, HSF1, HYOU1, IGF2, IGFBP1, ILF3, INF2, INPPL1, INTS1, IPO7, IRAK1, IRF2BP1, ITIH2, ITIH3, ITPR3, JUP, KDELR1, KDM5C, KHNYN, KHSRP, KLC2, LAMA5,
LASP1, LGALS3BP, LMNB2, LRP5, LSM14B, LSR, LZTS2, MAL2, MAST2, MATN3, MAZ, MBTPS1, MEN1, MGAT4B, MINK1, MLEC, MMP15, MOGS, MPRIP, MTA1, MTSS2, NACC1, NCOR2, NDRG1, NDST1,
NECTIN2, NELFB, NET1, NFE2L1, NHERF2, NHSL3, NOMO1, NOMO2, NOMO3, NOP9, NOTUM, NUCB1, NUMA1, OBSL1, OS9, P4HB, PCNX3, PDIA3, PDIA4, PES1, PFKL, PIK3R2, PIP5K1A, PKM, PKN1,
PKP3, PLCB3, PLXNB2, PRKCSH, PRPF19, PRPF6, PRPF8, PRRC2A, PRRC2B, PSMD3, PTBP1, PTMS, PTPA, PTPN23, PTPRF, PTPRU, PTTG1IP, PYCR1, RAB1B, RAB5C, RABL6, RAD23B, RAI1, RALY, REPIN1,
RNF40, RPL8, RRBP1, RUSF1, SART1, SCAF1, SCAP, SCRIB, SCYL1, SDF4, SEC16A, SEC61A1, SELENON, SEMA4G, SENP3, SEPHS2, SERPIND1, SERPINF2, SETD1A, SF3B2, SLC1A5, SLC2A4RG, SLC39A14, SLC39A7, SLC4A2,
SLC6A8, SMARCD2, SMG5, SNRNP200, SPATA20, SPINDOC, SPRED2, SREBF1, SREBF2, SSH3, STAU1, STK25, STRN4, SUPT6H, SURF4, SZRD1, TAF15, TAOK2, TBC1D9B, TM9SF4, TMED9, TMEM63B, TMEM94, TNRC18, TOMM20,
TPD52L2, TRAF7, TRIM10, TRIM28, TSPAN17, U2AF2, UBA1, UBE2Z, UBQLN1, UBQLN4, UPF1, USP19, USP5, WDR45B, XPO7, YAP1, YBX1, YKT6, ZBTB12, ZC3H7B, ZFAND3, ZNF512B, ZNF664, ZNF768

Set: H1F0 human tf ARCHS4 coexpression
